Organism: Homo sapiens
Source: Harmonizome dataset GO Biological Process Annotations 2015
Set type: biological process

Genes (14):
- SERPINA7 (serpin family A member 7)
- BDNF (brain derived neurotrophic factor)
- SFTPC (surfactant protein C)
- ARG1 (arginase 1)
- PPARD (peroxisome proliferator activated receptor delta)
- PPARG (peroxisome proliferator activated receptor gamma)
- PITX2 (paired like homeodomain 2)
- TSHB (thyroid stimulating hormone subunit beta)
- TYMS (thymidylate synthetase)
- RARA (retinoic acid receptor alpha)
- EPO (erythropoietin)
- SLC34A1 (solute carrier family 34 member 1)
- ALDH1A2 (aldehyde dehydrogenase 1 family member A2)
- CYP1A1 (cytochrome P450 family 1 subfamily A member 1)

Set: response to vitamin a
Any process that results in a change in state or activity of a cell or an organism (in terms of movement, secretion, enzyme production, gene expression, etc.) as a result of a vitamin A stimulus. (Gene Ontology, GO_0033189)
Link: http://amigo.geneontology.org/amigo/term/GO:0033189
